GO term: histone H3K27me2/H3K27me3 demethylase activity
Species: Homo sapiens
Database: Gene Ontology annotations
Description: Catalysis of the removal of a methyl group from a tri- or a dimethyl-lysine residue at position 27 of the histone H3 protein. This is a dioxygenase reaction that is dependent on Fe(II) and 2-oxoglutarate.
Identifier: GO:0071558
Synonyms: histone H3-tri/di-methyl-lysine-27 demethylase activity
Parent terms: is a 2-oxoglutarate-dependent dioxygenase activity; is a histone H3 demethylase activity
Aspect: molecular function
Evidence codes: EXP inferred from experiment; IBA biological aspect of ancestor; IDA direct assay; IEA electronic annotation; IMP mutant phenotype

Genes annotated directly (5):
- KDM6A (lysine demethylase 6A): enables, EXP PMID:17713478; EXP PMID:17761849; EXP PMID:17851529; EXP PMID:18003914; 2 more
- KDM6B (lysine demethylase 6B): enables, EXP PMID:17713478; EXP PMID:17825402; EXP PMID:17851529; EXP PMID:18003914; 3 more
- KDM7A (lysine demethylase 7A): enables, IDA PMID:20023638; IDA PMID:20194436; IDA PMID:20622853; IEA
- PHF8 (PHD finger protein 8): enables, IDA PMID:20622853; IDA PMID:20622854
- UTY (ubiquitously transcribed tetratricopeptide repeat containing, Y-linked): enables, IEA; IBA
